EXTRINSIC COMPONENT OF MEMBRANE
Homo sapiens, Enrichr library COMPARTMENTS Curated 2025

Set type: proteins located in a subcellular compartment
Resource: https://compartments.jensenlab.org/Search

Genes (125):
- GNG8 (G protein subunit gamma 8)
- TRAF3IP2 (TRAF3 interacting protein 2)
- GNG4 (G protein subunit gamma 4)
- GNG3 (G protein subunit gamma 3)
- PIK3C3 (phosphatidylinositol 3-kinase catalytic subunit type 3)
- CDH26 (cadherin 26)
- CDH23 (cadherin related 23)
- BECN2 (beclin 2)
- JUP (junction plakoglobin)
- GNA14 (G protein subunit alpha 14)
- PIK3R2 (phosphoinositide-3-kinase regulatory subunit 2)
- PLEKHG4B (pleckstrin homology and RhoGEF domain containing G4B)
- GNG5 (G protein subunit gamma 5)
- PIK3R3 (phosphoinositide-3-kinase regulatory subunit 3)
- ARHGEF25 (Rho guanine nucleotide exchange factor 25)
- EMC2 (ER membrane protein complex subunit 2)
- GRIPAP1 (GRIP1 associated protein 1)
- CDH18 (cadherin 18)
- JAK2 (Janus kinase 2)
- UMOD (uromodulin)
- GNA12 (G protein subunit alpha 12)
- MYD88 (MYD88 innate immune signal transduction adaptor)
- CUBN (cubilin)
- PROC (protein C, inactivator of coagulation factors Va and VIIIa)
- CDH24 (cadherin 24)
- CDH11 (cadherin 11)
- CDHR3 (cadherin related family member 3)
- CDH13 (cadherin 13)
- TRIO (trio Rho guanine nucleotide exchange factor)
- GNG7 (G protein subunit gamma 7)
- RPH3A (rabphilin 3A)
- KALRN (kalirin RhoGEF kinase)
- KIAA1755 (KIAA1755)
- ATG14 (autophagy related 14)
- GNGT2 (G protein subunit gamma transducin 2)
- CLSTN1 (calsyntenin 1)
- CDH17 (cadherin 17)
- TIRAP (TIR domain containing adaptor protein)
- CDH12 (cadherin 12)
- CDH5 (cadherin 5)
- FOLR3 (folate receptor gamma)
- GNB4 (G protein subunit beta 4)
- CDH19 (cadherin 19)
- CDH15 (cadherin 15)
- CDH4 (cadherin 4)
- PDE4A (phosphodiesterase 4A)
- TRAF6 (TNF receptor associated factor 6)
- BECN1 (beclin 1)
- FZR1 (fizzy and cell division cycle 20 related 1)
- GNB3 (G protein subunit beta 3)
- GNAS (GNAS complex locus)
- GNG2 (G protein subunit gamma 2)
- PIK3R5 (phosphoinositide-3-kinase regulatory subunit 5)
- PICALM (phosphatidylinositol binding clathrin assembly protein)
- SNAP91 (synaptosome associated protein 91)
- GFRA1 (GDNF family receptor alpha 1)
- IRAK4 (interleukin 1 receptor associated kinase 4)
- GNAI3 (G protein subunit alpha i3)
- GNAI1 (G protein subunit alpha i1)
- PIK3CG (phosphatidylinositol-4,5-bisphosphate 3-kinase catalytic subunit gamma)
- CTNNA2 (catenin alpha 2)
- GNA15 (G protein subunit alpha 15)
- MCF2L (MCF.2 cell line derived transforming sequence like)
- CARMIL2 (capping protein regulator and myosin 1 linker 2)
- TOLLIP (toll interacting protein)
- CDH2 (cadherin 2)
- GNA13 (G protein subunit alpha 13)
- GNAZ (G protein subunit alpha z)
- TGM3 (transglutaminase 3)
- CDH22 (cadherin 22)
- GNAI2 (G protein subunit alpha i2)
- CDH8 (cadherin 8)
- GFRA3 (GDNF family receptor alpha 3)
- PLEKHG4 (pleckstrin homology and RhoGEF domain containing G4)
- PIK3CB (phosphatidylinositol-4,5-bisphosphate 3-kinase catalytic subunit beta)
- GNAT1 (G protein subunit alpha transducin 1)
- ZFYVE1 (zinc finger FYVE-type containing 1)
- CTNND1 (catenin delta 1)
- UVRAG (UV radiation resistance associated)
- PCSK9 (proprotein convertase subtilisin/kexin type 9)
- PIK3R6 (phosphoinositide-3-kinase regulatory subunit 6)
- GNG11 (G protein subunit gamma 11)
- CNTFR (ciliary neurotrophic factor receptor)
- GNAQ (G protein subunit alpha q)
- GNB1 (G protein subunit beta 1)
- MCF2 (MCF.2 cell line derived transforming sequence)
- JAK3 (Janus kinase 3)
- GNG13 (G protein subunit gamma 13)
- ARHGEF40 (Rho guanine nucleotide exchange factor 40)
- DOC2A (double C2 domain alpha)
- SLC25A23 (solute carrier family 25 member 23)
- GNAT3 (G protein subunit alpha transducin 3)
- GML (glycosylphosphatidylinositol anchored molecule like)
- GFRA2 (GDNF family receptor alpha 2)
- JAK1 (Janus kinase 1)
- GNAL (G protein subunit alpha L)
- GNA11 (G protein subunit alpha 11)
- PIK3R4 (phosphoinositide-3-kinase regulatory subunit 4)
- PPP3CA (protein phosphatase 3 catalytic subunit alpha)
- CDH9 (cadherin 9)
- PIK3R1 (phosphoinositide-3-kinase regulatory subunit 1)
- CDH10 (cadherin 10)
- GNAT2 (G protein subunit alpha transducin 2)
- CRIPTO (cripto, EGF-CFC family member)
- PLEKHA4 (pleckstrin homology domain containing A4)
- GNAO1 (G protein subunit alpha o1)
- PRNP (prion protein (Kanno blood group))
- PIK3CA (phosphatidylinositol-4,5-bisphosphate 3-kinase catalytic subunit alpha)
- GNB2 (G protein subunit beta 2)
- GNG10 (G protein subunit gamma 10)
- GNGT1 (G protein subunit gamma transducin 1)
- GNB5 (G protein subunit beta 5)
- CTNNA1 (catenin alpha 1)
- GNG12 (G protein subunit gamma 12)
- NOD2 (nucleotide binding oligomerization domain containing 2)
- CDH20 (cadherin 20)
- CTNNB1 (catenin beta 1)
- GNG14 (G protein subunit gamma 14)
- DCHS1 (dachsous cadherin-related 1)
- TAMM41 (TAM41 mitochondrial translocator assembly and maintenance homolog)
- SNX10 (sorting nexin 10)
- TYK2 (tyrosine kinase 2)
- CDH6 (cadherin 6)
- PLAUR (plasminogen activator, urokinase receptor)
- VAC14 (VAC14 component of PIKFYVE complex)
